# NET1

Organism: Homo sapiens
Source: miEAA, miRTarBase mature

microRNAs (5):
- hsa-miR-22-3p
- hsa-miR-24-3p
- hsa-miR-26b-5p
- hsa-miR-320a-3p
- hsa-miR-340-5p
